Organism: Homo sapiens
Source: Human Protein Atlas

Genes (381):
- IFI44L: (potential, p 5.00e-4)
- ANKRD13B: (potential, p 5.88e-4)
- TAMALIN: (potential, p 3.11e-4)
- TMEM52B: (potential, p 4.65e-4)
- ROBO1: (potential, p 7.36e-4)
- PSG6: (potential, p 2.10e-4)
- TRRAP (transformation/transcription domain associated protein): (potential, p 8.80e-4)
- STXBP4: (potential, p 3.95e-4)
- FAM180A: (potential, p 2.69e-4)
- CLCF1: (potential, p 1.09e-4)
- AP1M1: (potential, p 5.52e-4)
- TRAF4: (potential, p 3.65e-4)
- NPEPL1: (potential, p 3.80e-5)
- HERC5: (potential, p 1.23e-5)
- HLF: (potential, p 1.36e-4)
- PLPP4: (potential, p 7.65e-4)
- JHY: (potential, p 7.68e-5)
- TMSB15C: (potential, p 2.77e-5)
- CEBPD: (potential, p 5.54e-5)
- PLRG1: (potential, p 1.00e-4)
- UBD: (potential, p 1.02e-4)
- CLASP2: (potential, p 7.99e-5)
- NR4A3: (potential, p 3.34e-4)
- POMGNT2: (potential, p 5.89e-4)
- SMG6 (SMG6 nonsense mediated mRNA decay factor): (potential, p 9.53e-4)
- HP1BP3: (potential, p 5.01e-5)
- PDZD7: (potential, p 1.37e-4)
- IER2: (potential, p 3.46e-4)
- AREG: (potential, p 2.36e-4)
- KLRC2: (potential, p 8.59e-5)
- FBRSL1: (potential, p 2.55e-4)
- CLASP1: (potential, p 2.46e-4)
- SMAD3: (potential, p 1.23e-4)
- ZDHHC8: (potential, p 6.45e-4)
- XRN1: (potential, p 2.47e-4)
- IFNAR2: (potential, p 9.75e-4)
- SNX9: (potential, p 5.97e-4)
- SH3GL1: (potential, p 9.13e-4)
- PLEKHA4: (potential, p 1.49e-4)
- OR2M4: (potential, p 5.97e-4)
- DUSP5 (dual specificity phosphatase 5): (potential, p 1.07e-5)
- C1orf216: (potential, p 9.55e-4)
- MAP3K8: (potential, p 7.20e-5)
- ZNF852: (validated, p 8.99e-4)
- SLC60A2: (potential, p 2.54e-4)
- CCDC57: (potential, p 1.44e-7)
- PLEKHM1: (potential, p 2.30e-4)
- KIAA1614: (potential, p 1.27e-6)
- OMD: (potential, p 5.39e-5)
- CEP128: (potential, p 7.74e-4)
- PLEC: (potential, p 2.00e-4)
- YBX3: (potential, p 1.67e-5)
- EPSTI1: (potential, p 7.70e-4)
- RAD51D: (potential, p 8.41e-4)
- THOP1: (potential, p 7.11e-4)
- TP73: (potential, p 8.29e-4)
- CEP89: (potential, p 5.27e-4)
- FCHSD1: (potential, p 6.95e-4)
- ANAPC5: (validated, p 9.73e-4)
- SSTR2: (potential, p 1.02e-4)
- SLC19A3: (potential, p 8.38e-5)
- AMY2B (amylase alpha 2B): (potential, p 6.43e-4)
- RECQL5: (potential, p 1.53e-5)
- ZBTB47 (zinc finger and BTB domain containing 47): (potential, p 4.06e-4)
- ERRFI1: (potential, p 2.69e-4)
- NOL9: (potential, p 9.63e-4)
- SUCNR1: (potential, p 8.06e-4)
- IGFBP6: (potential, p 1.88e-4)
- SPAG9: (potential, p 1.32e-6)
- PABPC1L: (potential, p 2.58e-4)
- TMIGD3: (potential, p 4.44e-4)
- CXCL2: (potential, p 7.37e-5)
- CNKSR3: (potential, p 1.46e-4)
- THBS1: (potential, p 5.32e-4)
- JUND: (potential, p 7.75e-6)
- SSH2: (potential, p 1.79e-4)
- ANKDD1A (ankyrin repeat and death domain containing 1A): (potential, p 6.70e-5)
- LRRC37A3: (potential, p 3.05e-4)
- GLRB: (potential, p 5.14e-4)
- CLCN6: (potential, p 3.60e-5)
- MED26: (potential, p 8.56e-4)
- CITED4 (Cbp/p300 interacting transactivator with ED-rich tail 4): (potential, p 4.21e-4)
- ZNF621: (potential, p 9.90e-6)
- OGFR (opioid growth factor receptor): (potential, p 2.98e-4)
- ADCY3: (potential, p 6.24e-4)
- EMC1: (potential, p 2.97e-5)
- RAVER1: (potential, p 5.61e-4)
- LAMB2 (laminin subunit beta 2): (potential, p 3.46e-4)
- RNF169: (potential, p 1.98e-4)
- HACE1: (potential, p 5.63e-4)
- TTC39C: (potential, p 7.34e-4)
- IL33R: (potential, p 1.43e-4)
- ZNF76: (potential, p 8.22e-4)
- SPEN: (potential, p 7.19e-6)
- CENPB: (potential, p 5.61e-4)
- ARMC6: (potential, p 3.32e-4)
- DRAM1: (potential, p 4.73e-4)
- LURAP1L: (potential, p 4.49e-4)
- FBXO42: (potential, p 8.76e-4)
- RSAD2: (potential, p 5.04e-4)
- SLC2A12: (potential, p 2.64e-4)
- EGR1: (potential, p 3.57e-4)
- PTCHD1: (potential, p 1.53e-4)
- SHPRH: (validated, p 4.41e-4)
- ANKRD36B: (potential, p 6.35e-5)
- SIN3B: (potential, p 1.41e-5)
- MAU2 (MAU2 sister chromatid cohesion factor): (potential, p 4.04e-4)
- NFKB2: (potential, p 3.88e-4)
- DZANK1: (potential, p 2.09e-4)
- RIMBP3B (RIMS binding protein 3B): (potential, p 4.16e-4)
- NR4A2 (nuclear receptor subfamily 4 group A member 2): (potential, p 3.07e-5)
- TCF20: (potential, p 2.51e-4)
- CCN2: (potential, p 2.99e-5)
- PPM1F: (potential, p 6.36e-4)
- TNKS2: (potential, p 3.51e-4)
- MDN1: (potential, p 1.06e-4)
- ZBP1: (potential, p 5.42e-4)
- NPIPA9: (potential, p 8.35e-4)
- TBKBP1: (potential, p 9.45e-4)
- CCDC91: (potential, p 2.55e-4)
- UNK (unk zinc finger): (potential, p 2.78e-4)
- ZBTB43: (potential, p 4.84e-4)
- PARK7: (potential, p 1.05e-4)
- SORBS3: (potential, p 2.52e-5)
- FZD3: (potential, p 5.23e-4)
- PLXDC1: (potential, p 6.49e-4)
- PARP15: (potential, p 4.39e-4)
- TBC1D16: (potential, p 3.84e-4)
- SLC20A1: (potential, p 6.73e-4)
- RNF19A: (potential, p 3.97e-4)
- UTP6: (potential, p 7.66e-4)
- NKIRAS1: (potential, p 3.39e-4)
- DENND2C: (potential, p 7.27e-4)
- AMOTL2: (potential, p 9.94e-4)
- KLHL29: (potential, p 5.18e-4)
- REXO1 (RNA exonuclease 1 homolog): (potential, p 1.68e-4)
- MFSD12 (major facilitator superfamily domain containing 12): (potential, p 3.40e-4)
- CRTC1: (potential, p 2.14e-4)
- NABP1: (potential, p 2.96e-4)
- WDR74: (potential, p 6.72e-4)
- PEX3: (potential, p 2.99e-4)
- GPR157: (potential, p 8.03e-4)
- EMG1: (potential, p 6.19e-4)
- SERPINE2: (potential, p 4.77e-4)
- LRRC25: (potential, p 4.27e-4)
- RHBDF2: (potential, p 2.64e-4)
- TOP2A: (potential, p 5.55e-4)
- CABIN1: (potential, p 6.71e-4)
- RBM19: (potential, p 1.78e-5)
- LRRC4: (potential, p 6.15e-4)
- SCIMP: (potential, p 7.32e-4)
- RDM1: (potential, p 9.96e-6)
- XKR6: (potential, p 2.93e-4)
- ZGPAT: (potential, p 3.13e-4)
- BICRA: (potential, p 3.38e-4)
- RSC1A1: (potential, p 7.50e-4)
- MAFK: (potential, p 7.19e-4)
- GCNT7: (potential, p 8.30e-4)
- POLRMT: (potential, p 4.67e-5)
- NCOA7: (potential, p 9.40e-5)
- CHRM5: (potential, p 2.33e-5)
- SSBP4: (potential, p 2.37e-5)
- TNFAIP3: (potential, p 9.31e-6)
- H3C7: (potential, p 9.48e-4)
- RTL8A: (potential, p 4.34e-4)
- METTL8: (potential, p 3.14e-4)
- GPER1: (potential, p 9.64e-4)
- DDHD1: (potential, p 7.03e-4)
- LOXL3: (potential, p 3.36e-4)
- RTEL1 (regulator of telomere elongation helicase 1): (potential, p 4.47e-4)
- LST1: (potential, p 3.06e-4)
- SHLD2 (shieldin complex subunit 2): (validated, p 7.62e-6)
- SLC39A13: (potential, p 3.49e-4)
- FADS3: (potential, p 3.32e-4)
- SUGP2: (potential, p 3.99e-7)
- MTHFD1L: (potential, p 3.80e-4)
- ST8SIA6: (potential, p 6.26e-4)
- NINL: (potential, p 9.13e-4)
- CD69: (potential, p 1.90e-4)
- IL12RB2: (potential, p 7.66e-5)
- LRRC47 (leucine rich repeat containing 47): (potential, p 1.68e-5)
- ADGRE5: (potential, p 2.47e-5)
- TAFA1: (potential, p 6.51e-5)
- LTBP2: (potential, p 6.75e-4)
- RGS1: (potential, p 8.11e-7)
- PHC1: (potential, p 1.73e-5)
- OSBPL10: (potential, p 4.21e-4)
- RAD9A: (potential, p 6.77e-4)
- DDX5: (potential, p 1.91e-4)
- DKK3: (potential, p 2.61e-4)
- SPINK13 (serine peptidase inhibitor Kazal type 13): (potential, p 2.89e-4)
- EID3: (potential, p 6.05e-4)
- AFG2A: (potential, p 6.88e-4)
- IGSF9B: (potential, p 3.82e-5)
- GPM6B: (potential, p 1.18e-4)
- PTDSS2: (potential, p 1.83e-5)
- MAD2L2: (potential, p 7.42e-4)
- BORCS8: (potential, p 9.06e-4)
- RHOD (ras homolog family member D): (potential, p 5.32e-4)
- PHACTR3: (potential, p 6.96e-4)
- APBA2: (potential, p 9.13e-4)
- FBXW9 (F-box and WD repeat domain containing 9): (potential, p 2.49e-5)
- RGL1: (potential, p 6.21e-4)
- WDPCP: (potential, p 7.42e-4)
- ABHD16B: (potential, p 2.34e-5)
- ARMCX4: (potential, p 2.80e-4)
- SLC25A53: (potential, p 2.83e-5)
- TRNT1: (potential, p 1.31e-5)
- TRIO: (potential, p 7.28e-4)
- SIGLEC11: (potential, p 3.13e-4)
- F2RL3: (potential, p 1.80e-5)
- IGHG4: (potential, p 4.51e-6)
- MYO9B: (potential, p 6.07e-4)
- SELENOW: (potential, p 1.39e-5)
- S100A4: (potential, p 5.66e-6)
- PGS1: (potential, p 5.46e-5)
- RAI2: (potential, p 3.22e-4)
- SPTAN1: (potential, p 2.68e-4)
- LIAS: (potential, p 1.24e-4)
- PRDM15: (potential, p 8.44e-4)
- ARFGAP1: (potential, p 2.12e-4)
- UBXN11: (potential, p 3.08e-5)
- USP36: (potential, p 7.34e-4)
- USP4: (potential, p 7.29e-4)
- FES: (potential, p 5.94e-5)
- DEFB1: (potential, p 7.27e-4)
- NFKBID: (potential, p 7.81e-5)
- KLF6: (potential, p 8.17e-4)
- CMPK2: (potential, p 2.01e-4)
- PTPN5: (potential, p 8.52e-4)
- ATG9B: (potential, p 1.01e-5)
- KDM2B: (potential, p 2.98e-4)
- TM4SF1: (potential, p 9.80e-4)
- TCP10L: (potential, p 7.30e-4)
- ARMC2: (potential, p 1.56e-6)
- ZNF597: (potential, p 8.66e-4)
- BLTP1: (potential, p 8.32e-4)
- TNKS: (potential, p 9.84e-5)
- AMDHD1: (potential, p 1.11e-4)
- MRPS23: (potential, p 6.63e-4)
- MYO19: (potential, p 8.04e-4)
- RHBDF1 (rhomboid 5 homolog 1): (potential, p 2.31e-4)
- LRRN3: (potential, p 4.71e-5)
- CSNK1G2: (potential, p 8.98e-5)
- AKAP17A: (potential, p 8.12e-5)
- FBLN2: (potential, p 1.55e-4)
- ZNF414: (potential, p 1.60e-4)
- CLDN10: (potential, p 5.64e-5)
- MRTFA (myocardin related transcription factor A): (potential, p 6.13e-4)
- SLC35G2: (potential, p 3.28e-4)
- PRDM2: (potential, p 6.62e-6)
- CFAP251: (potential, p 9.85e-6)
- BCAS4: (potential, p 1.44e-7)
- ICAM1: (potential, p 2.21e-4)
- FOXRED2: (potential, p 5.76e-4)
- IAH1: (potential, p 4.14e-4)
- NTNG2: (potential, p 5.53e-4)
- ARHGAP28: (potential, p 5.94e-4)
- ELL: (potential, p 2.56e-4)
- GEM: (potential, p 7.26e-4)
- PMS1: (potential, p 5.42e-4)
- KCNA7: (potential, p 3.83e-4)
- AOAH: (potential, p 1.88e-7)
- ITPRIP: (potential, p 1.76e-4)
- RNF213: (potential, p 4.91e-5)
- RGS16 (regulator of G protein signaling 16): (potential, p 4.53e-4)
- KIRREL1: (potential, p 8.70e-4)
- ZSWIM4: (potential, p 1.17e-4)
- IRGQ: (potential, p 6.89e-4)
- IQCB1: (validated, p 2.35e-4)
- CXCL11: (potential, p 8.25e-4)
- ATF3: (potential, p 4.33e-5)
- C6orf141: (potential, p 6.80e-4)
- EIF2B3: (potential, p 6.74e-4)
- CUEDC2 (CUE domain containing 2): (potential, p 5.60e-4)
- PIF1: (potential, p 2.61e-4)
- NR2F2: (potential, p 9.60e-4)
- TRPC1: (potential, p 5.96e-4)
- COPS7B: (potential, p 3.91e-4)
- THBS2 (thrombospondin 2): (potential, p 7.34e-4)
- SCAPER (S-phase cyclin A associated protein in the ER): (potential, p 3.51e-4)
- AKAP1: (potential, p 6.47e-4)
- HEXD: (potential, p 2.79e-4)
- PLA2G6: (potential, p 2.31e-7)
- CLN8: (potential, p 1.48e-4)
- PHYHIP: (potential, p 5.18e-4)
- TAS1R3: (potential, p 6.68e-4)
- NMNAT2: (potential, p 3.67e-4)
- GNB5: (potential, p 7.08e-4)
- CNTRL: (potential, p 8.97e-6)
- STX10: (potential, p 3.76e-4)
- BIRC6: (potential, p 3.11e-4)
- RAD51C: (potential, p 1.16e-4)
- DUSP2: (potential, p 1.66e-4)
- RPL39L: (potential, p 6.87e-4)
- TNFSF4: (potential, p 2.10e-5)
- GUCY1A1: (potential, p 4.77e-4)
- RARRES2: (potential, p 1.96e-4)
- SLC1A6: (potential, p 4.47e-4)
- ENTPD1: (potential, p 1.44e-4)
- ENSG00000285625: (potential, p 5.30e-6)
- TWIST1 (twist family bHLH transcription factor 1): (potential, p 7.43e-4)
- BRD3OS: (potential, p 8.25e-4)
- TRMT44: (potential, p 3.62e-4)
- PRKDC: (potential, p 5.18e-4)
- PAN2: (potential, p 1.51e-4)
- QPCTL: (potential, p 6.64e-4)
- FERMT1: (potential, p 6.69e-4)
- CDK12: (potential, p 5.45e-5)
- DGCR6: (potential, p 1.05e-4)
- ATP13A1: (potential, p 1.28e-5)
- HTR2B (5-hydroxytryptamine receptor 2B): (potential, p 3.86e-4)
- ATG2A: (potential, p 3.03e-5)
- MRNIP: (potential, p 8.82e-4)
- DAZAP1: (potential, p 2.19e-4)
- CSF2RA (colony stimulating factor 2 receptor subunit alpha): (potential, p 3.57e-4)
- GOLGA3: (potential, p 6.51e-4)
- ZNF431: (validated, p 1.13e-4)
- AGMAT: (potential, p 8.97e-4)
- TAS2R5: (potential, p 7.62e-4)
- PNISR: (potential, p 3.04e-4)
- JAG1: (potential, p 2.39e-4)
- TRAJ6: (potential, p 3.76e-6)
- SKI: (potential, p 3.76e-4)
- RAPGEF2 (Rap guanine nucleotide exchange factor 2): (potential, p 6.31e-4)
- RAD54L2: (potential, p 3.93e-4)
- ZNF460: (potential, p 3.60e-4)
- CROCC: (potential, p 6.17e-6)
- EREG: (potential, p 2.50e-4)
- ZBTB40: (potential, p 3.18e-4)
- CCN1: (potential, p 7.90e-5)
- UBR4: (potential, p 2.48e-7)
- CRPPA: (potential, p 9.87e-4)
- ZC3H12D: (validated, p 4.19e-4)
- GFPT2: (potential, p 9.01e-4)
- DIS3L2: (potential, p 6.35e-4)
- MACROD2: (validated, p 7.17e-4)
- NR4A1 (nuclear receptor subfamily 4 group A member 1): (potential, p 3.56e-6)
- XAB2: (potential, p 5.11e-4)
- FRMD8: (potential, p 2.60e-4)
- NPIPB5: (potential, p 7.23e-4)
- GPX1: (potential, p 2.12e-5)
- CCNL2: (potential, p 5.50e-4)
- ANKRD40: (potential, p 9.71e-4)
- ZNF101: (potential, p 2.71e-4)
- GDF15: (potential, p 4.14e-4)
- WIZ: (potential, p 4.74e-5)
- SRPX2 (sushi repeat containing protein X-linked 2): (potential, p 1.59e-4)
- ZNF337: (potential, p 6.65e-4)
- METTL25: (potential, p 7.77e-4)
- MIB2: (potential, p 5.86e-4)
- SPIDR: (potential, p 2.51e-4)
- EFCAB13: (validated, p 1.47e-4)
- ADAMTS4: (potential, p 7.14e-4)
- DGKE: (potential, p 2.32e-4)
- DDX49 (DEAD-box helicase 49): (potential, p 1.37e-4)
- EMP1: (potential, p 5.28e-4)
- MAPK10 (mitogen-activated protein kinase 10): (potential, p 7.55e-4)
- CTNNA3: (potential, p 8.70e-5)
- SULF2: (potential, p 3.70e-4)
- EHBP1L1: (potential, p 2.30e-4)
- MKNK1: (potential, p 7.36e-4)
- GADD45B: (potential, p 9.91e-4)
- GTPBP1 (GTP binding protein 1): (potential, p 2.54e-4)
- TEFM: (potential, p 8.31e-5)
- TBC1D1 (TBC1 domain family member 1): (potential, p 3.87e-4)
- FNBP4: (potential, p 2.71e-6)
- SFR1: (validated, p 8.04e-4)
- REL: (potential, p 6.61e-5)
- NCKAP5L: (potential, p 5.59e-4)
- FAM50A: (potential, p 9.59e-4)
- TMEM217: (potential, p 6.17e-5)
- SLC19A2: (potential, p 2.26e-4)
- MEX3D: (potential, p 2.64e-4)
- NFATC1: (potential, p 5.38e-5)
- ZSWIM9: (potential, p 4.53e-4)
- XPO7: (potential, p 7.01e-4)
- PMAIP1: (potential, p 9.48e-4)
- RBSN: (validated, p 8.79e-4)
- FBXO48: (potential, p 6.22e-5)
- ANAPC2: (potential, p 3.07e-4)

Gene class: Favorable prognostic genes in Rectum Adenocarcinoma (validation)
